orofaciodigital syndrome XX
Xenopus laevis, Alliance of Genome Resources disease annotations

An orofaciodigital syndrome that is characterized by bilateral oral clefting, polydactyly/syndactyly, cerebral malformations, cardiac defects, anorectal anomalies, and shortening of the long bones that has material basis in homozygous or compound heterozygous mutation in the RAB34 gene on chromosome 17q11.

Identifier: DOID:0060962
Synonyms: OFD20; OROFACIODIGITAL SYNDROME 20
Parent terms: is a autosomal recessive disease; is a orofaciodigital syndrome
Evidence codes: IEA electronic annotation

Associated genes (2):
- rab34.S (RAB34, member RAS oncogene family S homeolog): implicated via orthology, IEA based on RAB34 (Hsa)
- rab34.L (RAB34, member RAS oncogene family L homeolog): implicated via orthology, IEA based on RAB34 (Hsa)
